Naja multifasciata: curated Gene Ontology annotations
Source: UniProt-GOA
Evidence codes: ISS sequence or structural similarity

mitochondrial inner membrane (cellular component, GO:0005743)
- MT-CYB (Cytochrome b): located in, ISS
